Abnormal Proamniotic Cavity Morphology MP:0011197
Mus musculus, Enrichr library MGI Mammalian Phenotype Level 4 2024

Set type: genes associated with a phenotype
Resource: http://www.informatics.jax.org/

Genes (9):
- Ppp1r8 (protein phosphatase 1, regulatory subunit 8)
- Smad2 (SMAD family member 2)
- Nr5a2 (nuclear receptor subfamily 5, group A, member 2)
- Bmp2 (bone morphogenetic protein 2)
- Tln1 (talin 1)
- Trim33 (tripartite motif-containing 33)
- Cops3 (COP9 signalosome subunit 3)
- Dad1 (defender against cell death 1)
- Brca2 (breast cancer 2, early onset)
